acid phosphatase activity
Macaca mulatta, Gene Ontology annotations

Catalysis of the reaction: an orthophosphoric monoester + H2O = an alcohol + phosphate, with an acid pH optimum.

Identifier: GO:0003993
Parent terms: is a phosphatase activity
Aspect: molecular function
Evidence codes: IBA biological aspect of ancestor; IEA electronic annotation

Genes annotated directly (6):
- A0A1D5QN23: enables, IEA
- ACP1 (acid phosphatase 1): enables, IEA
- ACP2 (acid phosphatase 2, lysosomal): enables, IEA; IBA
- ACP3 (acid phosphatase 3): enables, IEA; IBA
- ACP5 (acid phosphatase 5, tartrate resistant): enables, IBA; IEA
- ACP7 (acid phosphatase 7, tartrate resistant (putative)): enables, IEA
